Organism: Homo sapiens
Source: miEAA, NPInter mature

microRNAs (1):
hsa-miR-431-5p

microRNA set: TUBE1
